# glyceraldehyde oxidoreductase activity

Organism: Dictyostelium discoideum
Source: Gene Ontology annotations
Aspect: molecular function
Evidence codes: ISS sequence or structural similarity

Catalysis of the reaction: A + D-glyceraldehyde + H2O = (R)-glycerate + AH2 + H+.

Genes annotated directly (1):
- alrC (aldo-keto reductase): enables, ISS

Identifier: GO:0043795
Parent terms: is a oxidoreductase activity, acting on the aldehyde or oxo group of donors
